# cleft lip

Organism: Mus musculus
Source: Rat Genome Database disease ontology annotations
Evidence codes: IAGP association of genotype and phenotype; ISO sequence orthology

An orofacial cleft that is characterized by a congenital defect in the upper lip where the maxillary prominence fails to merge with the merged medial nasal prominences.

Genes annotated directly (56):
- Fgf2 (fibroblast growth factor 2): ISO from CTD PMID:17963255
- Myc (Myc proto-oncogene, bHLH transcription factor): ISO from CTD PMID:24859337
- Trp63 (transformation related protein 63): ISO from ClinVar PMID:10535733; ISO from CTD PMID:16688749
- Rac1 (Rac family small GTPase 1): ISO from ClinVar PMID:25741868
- Fgf8 (fibroblast growth factor 8): ISO from CTD PMID:17963255
- Mn1 (Mn1 proto-oncogene, transcriptional regulator): ISO from ClinVar PMID:25741868
- Mtr (5-methyltetrahydrofolate-homocysteine methyltransferase): ISO from CTD PMID:21254359
- Ror2 (receptor tyrosine kinase-like orphan receptor 2): ISO from ClinVar PMID:25741868
- Spry2 (sprouty RTK signaling antagonist 2): ISO from CTD PMID:17576140
- Ofd1 (OFD1, centriole and centriolar satellite protein): ISO from ClinVar PMID:25741868
- Msx1 (msh homeobox 1): ISO PMID:12807959
- Srcap (Snf2-related CREBBP activator protein): ISO from ClinVar PMID:25741868
- Gdf6 (growth differentiation factor 6): ISO PMID:18716610
- Nos3 (nitric oxide synthase 3, endothelial cell): ISO from CTD PMID:21254359
- Fgf10 (fibroblast growth factor 10): ISO from CTD PMID:17963255
- Nectin1 (nectin cell adhesion molecule 1): ISO PMID:10932188
- Kif7 (kinesin family member 7): ISO PMID:26602496
- Mid1 (midline 1): ISO from ClinVar PMID:17221865
- Tcn2 (transcobalamin 2): ISO from CTD PMID:16470748
- Hcfc1 (host cell factor C1): ISO from ClinVar PMID:25741868
- Cdh1 (cadherin 1): ISO from ClinVar PMID:25741868 | susceptibility, ISO PMID:15831593
- Fgf1 (fibroblast growth factor 1): ISO PMID:24613087
- Cecr2 (CECR2, histone acetyl-lysine reader): ISO from ClinVar PMID:25741868
- Runx2 (runt related transcription factor 2): ISO from ClinVar PMID:10545612
- Irf6 (interferon regulatory factor 6): IAGP from MouseDO; ISO PMID:12219090; ISO from CTD PMID:17041601
- Mtfmt (mitochondrial methionyl-tRNA formyltransferase): ISO from ClinVar PMID:22499348
- Nog (noggin): susceptibility, ISO PMID:25339627; ISO PMID:25704602
- Bmp4 (bone morphogenetic protein 4): susceptibility, ISO PMID:18771417; ISO PMID:23227324
- Mafb (MAF bZIP transcription factor B): ISO from CTD PMID:20436469
- Rab3gap2 (RAB3 GTPase activating protein subunit 2): ISO from ClinVar PMID:25741868
- Fgf9 (fibroblast growth factor 9): ISO from CTD PMID:17963255
- Tlk2 (tousled-like kinase 2 (Arabidopsis)): ISO from ClinVar PMID:25741868
- Fgf7 (fibroblast growth factor 7): ISO from CTD PMID:17963255
- Ptch1 (patched 1): ISO from CTD PMID:16405370
- Sumo1 (small ubiquitin-like modifier 1): ISO from CTD PMID:16990542
- Mthfd1 (methylenetetrahydrofolate dehydrogenase (NADP+ dependent), methenyltetrahydrofolate cyclohydrolase, formyltetrahydrofolate synthase): susceptibility, ISO PMID:25129243
- Fgf3 (fibroblast growth factor 3): ISO from CTD PMID:17963255
- Slc19a1 (solute carrier family 19 (folate transporter), member 1): ISO from CTD PMID:21254359 | susceptibility, ISO PMID:18797703
- Slc2a1 (solute carrier family 2 (facilitated glucose transporter), member 1): ISO from ClinVar PMID:10980529
- Sptan1 (spectrin alpha, non-erythrocytic 1): ISO from ClinVar PMID:25741868
- Smchd1 (SMC hinge domain containing 1): ISO from ClinVar PMID:25741868
- Abca4 (ATP-binding cassette, sub-family A member 4): ISO from CTD PMID:20436469
- Srd5a2 (steroid 5 alpha-reductase 2): ISO from ClinVar PMID:1406794
- Pomt1 (protein-O-mannosyltransferase 1): ISO PMID:18640039
- C2cd3 (C2 calcium-dependent domain containing 3): ISO from ClinVar PMID:25741868
- Bhmt2 (betaine-homocysteine methyltransferase 2): ISO from CTD PMID:21254359
- Mthfs (5, 10-methenyltetrahydrofolate synthetase): ISO from CTD PMID:21254359
- Adamts20 (ADAM metallopeptidase with thrombospondin type 1 motif 20): ISO from OMIA PMID:13875838
- Sdc2 (syndecan 2): ISO PMID:18716610
- Fgfr1 (fibroblast growth factor receptor 1): ISO from CTD PMID:17963255; ISO PMID:24613087; ISO from ClinVar PMID:25741868
- Aff3 (AF4/FMR2 family, member 3): ISO from ClinVar PMID:25741868
- Fgfr2 (fibroblast growth factor receptor 2): ISO from CTD PMID:17963255
- Tyms (thymidylate synthase): ISO from CTD PMID:21254359
- Mthfr (methylenetetrahydrofolate reductase): ISO from CTD PMID:16470725 | susceptibility, ISO PMID:27387868
- Chd7 (chromodomain helicase DNA binding protein 7): ISO from ClinVar PMID:16400610
- Fgfr3 (fibroblast growth factor receptor 3): ISO from CTD PMID:17963255

Genes annotated directly: ISO from ClinVar (5):
Arhgap29, Esrp2, Ntn1, Plekha5, Plekha7

Shown not to apply (1):
- Mthfd1 : no association, ISO PMID:18261183

Further genes annotated to more specific terms (22):
- B3glct (beta-3-glucosyltransferase)
- Cacna1c (calcium channel, voltage-dependent, L type, alpha 1C subunit)
- Cacna1e (calcium channel, voltage-dependent, R type, alpha 1E subunit)
- Camk2a (calcium/calmodulin-dependent protein kinase II alpha)
- Cfap57 (cilia and flagella associated protein 57)
- Chst3 (carbohydrate sulfotransferase 3)
- Chuk (conserved helix-loop-helix ubiquitous kinase)
- Ctnnd1 (catenin delta 1)
- Ddx3x (DEAD box helicase 3, X-linked)
- Flnb (filamin, beta)
- Gja1 (gap junction protein, alpha 1)
- Grhl3 (grainyhead like transcription factor 3)
- Grin2b (glutamate receptor, ionotropic, NMDA2B (epsilon 2))
- Gzf1 (GDNF-inducible zinc finger protein 1)
- Hoxc13 (homeobox C13)
- Kmt2d (lysine (K)-specific methyltransferase 2D)
- Meis2 (Meis homeobox 2)
- Ripk4 (receptor-interacting serine-threonine kinase 4)
- Tmco1 (transmembrane and coiled-coil domains 1)
- Tox3 (TOX high mobility group box family member 3)
- Yap1 (yes-associated protein 1)
- Zfhx4 (zinc finger homeodomain 4)

Identifier: DOID:9296
Synonyms: cheiloschisis; Cleft Lips; Cleft lip with or without cleft palate; complete unilateral cleft lip; Harelip; hare lip
Parent terms: is a orofacial cleft; is a Mouth Abnormalities; is a lip disease
Child terms with annotated genes: popliteal pterygium syndrome (3); Van der Woude syndrome (4); Rapp-Hodgkin syndrome (1); EEC syndrome (2); Peters plus syndrome (1); orofacial cleft 11 (1); ankyloblepharon-ectodermal defects-cleft lip/palate syndrome (1); uveal coloboma-cleft lip and palate-intellectual disability (1); cleft palate, cardiac defects, and intellectual disability (1); Larsen syndrome (4); Kapur-Toriello Syndrome (1); Cleft Lip with or without Cleft Palate, Nonsyndromic, 7 (1); BILATERAL CLEFT LIP (13); Cleft Lip with or without Cleft Palate, Nonsyndromic, 8 (1)
